# Moon facies

Organism: Homo sapiens
Source: Human Phenotype Ontology gene annotations

A rounded, puffy face with fat deposits in the temporal fossa and cheeks, a double chin.

Genes with this phenotype in their diseases (15):
- ARMC5 (armadillo repeat containing 5): Cushing syndrome due to bilateral macronodular adrenocortical disease (ORPHA:189427, very frequent)
- ATRX (ATRX chromatin remodeler): Cushing disease (ORPHA:96253, frequent)
- BRAF (B-Raf proto-oncogene, serine/threonine kinase): Cushing disease (ORPHA:96253, frequent)
- CDH23 (cadherin related 23): Cushing disease (ORPHA:96253, frequent)
- GNAS (GNAS complex locus): Cushing syndrome due to bilateral macronodular adrenocortical disease (ORPHA:189427, very frequent)
- H4C5 (H4 clustered histone 5): Tessadori-Van Haaften neurodevelopmental syndrome 3 (OMIM:619950, 1/17)
- KDM1A (lysine demethylase 1A): Cushing syndrome due to bilateral macronodular adrenocortical disease (ORPHA:189427, very frequent)
- NR3C1 (nuclear receptor subfamily 3 group C member 1): Cushing disease (ORPHA:96253, frequent)
- PDE11A (phosphodiesterase 11A): Carney complex (ORPHA:1359, occasional)
- PRKACA (protein kinase cAMP-activated catalytic subunit alpha): pigmented nodular adrenocortical disease, primary, 4 (OMIM:615830)
- PRKAR1A (protein kinase cAMP-dependent type I regulatory subunit alpha): Carney complex, type 1 (OMIM:160980, 1/1); Carney complex (ORPHA:1359, occasional)
- TP53 (tumor protein p53): Cushing disease (ORPHA:96253, frequent)
- USP48 (ubiquitin specific peptidase 48): Cushing disease (ORPHA:96253, frequent)
- USP8 (ubiquitin specific peptidase 8): Cushing disease (ORPHA:96253, frequent)
- XYLT1 (xylosyltransferase 1): XYLT1-CDG (ORPHA:370930, frequent)

Identifier: HP:0500011
Synonyms: Moon face; Puffy face; Puffy facies
Parent terms: is a Abnormal facial shape
